# Pregnancy Complications, Infectious

Organism: Homo sapiens
Source: Rat Genome Database disease ontology annotations
Evidence codes: ISO sequence orthology

The co-occurrence of pregnancy and an INFECTION. The infection may precede or follow FERTILIZATION.

Genes annotated directly (1):
- APOE (apolipoprotein E): treatment, ISO PMID:22341339

Further genes annotated to more specific terms (2):
IL10, MIR146A

Identifier: DOID:9008808
Synonyms: Infectious Pregnancy Complication; Pregnancies, Infectious Complications
Parent terms: is a Pregnancy Complications
Child terms with annotated genes: Parasitic Pregnancy Complications (2)
